# SCML1

Organism: Homo sapiens
Source: Harmonizome dataset Pathway Commons Protein-Protein Interactions
Set type: interacting protein
Association: protein-protein associations from low-throughput or high-throughput protein-protein interaction data
Measurement: association by data aggregation

sex comb on midleg-like 1 (Drosophila).  (NCBI Entrez Gene Database, 6322)

Genes (71):
- MLLT3 (MLLT3 super elongation complex subunit)
- AP3S1 (adaptor related protein complex 3 subunit sigma 1)
- EPB41L1 (erythrocyte membrane protein band 4.1 like 1)
- DCAF1 (DDB1 and CUL4 associated factor 1)
- PHC3 (polyhomeotic homolog 3)
- ZRANB2 (zinc finger RANBP2-type containing 2)
- AP3D1 (adaptor related protein complex 3 subunit delta 1)
- SETD1A (SET domain containing 1A, histone lysine methyltransferase)
- PHC1 (polyhomeotic homolog 1)
- YWHAB (tyrosine 3-monooxygenase/tryptophan 5-monooxygenase activation protein beta)
- PRP4K (pre-mRNA processing factor kinase PRP4K)
- DDB1 (damage specific DNA binding protein 1)
- HSPA12A (heat shock protein family A (Hsp70) member 12A)
- NAF1 (nuclear assembly factor 1 ribonucleoprotein)
- CSNK2A2 (casein kinase 2 alpha 2)
- RNF2 (ring finger protein 2)
- CWC27 (CWC27 spliceosome associated cyclophilin)
- PIP4K2B (phosphatidylinositol-5-phosphate 4-kinase type 2 beta)
- SRRM1 (serine and arginine repetitive matrix 1)
- AP3M1 (adaptor related protein complex 3 subunit mu 1)
- EPB41L2 (erythrocyte membrane protein band 4.1 like 2)
- KANK1 (KN motif and ankyrin repeat domains 1)
- CBX2 (chromobox 2)
- YWHAE (tyrosine 3-monooxygenase/tryptophan 5-monooxygenase activation protein epsilon)
- YWHAQ (tyrosine 3-monooxygenase/tryptophan 5-monooxygenase activation protein theta)
- EPB41L3 (erythrocyte membrane protein band 4.1 like 3)
- C1orf35 (chromosome 1 open reading frame 35)
- GPATCH8 (G-patch domain containing 8)
- ELAVL1 (ELAV like RNA binding protein 1)
- ACIN1 (apoptotic chromatin condensation inducer 1)
- RBFA (ribosome binding factor A)
- PHC2 (polyhomeotic homolog 2)
- HNF4A (hepatocyte nuclear factor 4 alpha)
- TAF2 (TATA-box binding protein associated factor 2)
- LYAR (Ly1 antibody reactive)
- PIP4K2A (phosphatidylinositol-5-phosphate 4-kinase type 2 alpha)
- CLNS1A (chloride nucleotide-sensitive channel 1A)
- PLA2G12A (phospholipase A2 group XIIA)
- DYNLL1 (dynein light chain LC8-type 1)
- WDR77 (WD repeat domain 77)
- ZC3H18 (zinc finger CCCH-type containing 18)
- PRMT5 (protein arginine methyltransferase 5)
- RNPS1 (RNA binding protein with serine rich domain 1)
- NUMA1 (nuclear mitotic apparatus protein 1)
- RPS15 (ribosomal protein S15)
- PIP4K2C (phosphatidylinositol-5-phosphate 4-kinase type 2 gamma)
- ATAD3A (ATPase family AAA domain containing 3A)
- PCGF2 (polycomb group ring finger 2)
- DPY30 (dpy-30 histone methyltransferase complex regulatory subunit)
- EIF2B4 (eukaryotic translation initiation factor 2B subunit delta)
- YWHAG (tyrosine 3-monooxygenase/tryptophan 5-monooxygenase activation protein gamma)
- DHX15 (DEAH-box helicase 15)
- CSNK2A1 (casein kinase 2 alpha 1)
- NRF1 (nuclear respiratory factor 1)
- VANGL1 (VANGL planar cell polarity protein 1)
- AP3B1 (adaptor related protein complex 3 subunit beta 1)
- SCOC (short coiled-coil protein)
- SNRPB (small nuclear ribonucleoprotein polypeptides B and B1)
- CWC22 (CWC22 spliceosome associated protein)
- SAP18 (Sin3A associated protein 18)
- CADM1 (cell adhesion molecule 1)
- GID8 (GID complex subunit 8 homolog)
- PNN (pinin, desmosome associated protein)
- DKC1 (dyskerin pseudouridine synthase 1)
- EIF2B2 (eukaryotic translation initiation factor 2B subunit beta)
- RANBP9 (RAN binding protein 9)
- WDR26 (WD repeat domain 26)
- SRRM2 (serine/arginine repetitive matrix 2)
- CSNK2B (casein kinase 2 beta)
- ENY2 (ENY2 transcription and export complex 2 subunit)
- YWHAH (tyrosine 3-monooxygenase/tryptophan 5-monooxygenase activation protein eta)

Link: http://www.ncbi.nlm.nih.gov/gene/6322
